microRNA set: regulation of potassium ion export across plasma membrane (GO:1903764)
Species: Homo sapiens
Database: miEAA, GO Annotations indirect mature

microRNAs (3):
hsa-miR-9-3p, hsa-miR-218-5p, hsa-miR-21-5p
